Organism: Homo sapiens
Source: Enrichr library CellMarker 2024
Set type: marker genes of a cell type
Resource: http://bio-bigdata.hrbmu.edu.cn/CellMarker/

Genes (14):
- SNAI1 (snail family transcriptional repressor 1)
- STRA6 (signaling receptor and transporter of retinol STRA6)
- LGALS3 (galectin 3)
- ISLR (immunoglobulin superfamily containing leucine rich repeat)
- TDO2 (tryptophan 2,3-dioxygenase)
- KCNT2 (potassium sodium-activated channel subfamily T member 2)
- COL1A1 (collagen type I alpha 1 chain)
- LUM (lumican)
- PDGFRA (platelet derived growth factor receptor alpha)
- THY1 (Thy-1 cell surface antigen)
- DCN (decorin)
- COL3A1 (collagen type III alpha 1 chain)
- VIM (vimentin)
- IGFBP5 (insulin like growth factor binding protein 5)

Gene set: Fibroblast Brain Human
